Gene list: Megakaryocytes in Kidney
Species: Homo sapiens
Database: Enrichr library Descartes Cell Types and Tissue 2021
Set type: marker genes of a cell type
Resource: https://descartes.brotmanbaty.org/bbi/human-gene-expression-during-development/

Genes (205):
A3GALT2, AADAC, ABCC3, ACTR5, ACTRT3, ADAM32, ADRA2A, ALOX12, ANKRD20A11P, ANKRD62, AOC2, AP4B1-AS1, ARSDP1, ASB2, ASH1L-IT1, BCKDHA, BLZF2P, C9orf152, CADM2-AS1, CAHM, CAPN11, CATSPER1, CDK9, CENPS, CFAP58,
CHRFAM7A, CLDN2, CLEC1B, CMTM2, CMTM5, CNGA4, CNST, COL24A1, CXCL3, DCLRE1A, DGKG, DGKI, DNAAF4-CCPG1, DNAH10, DPY19L2P1, DUSP14, EEF2KMT, EFCAB13, EFHC2, EGF, EHD3, ELOBP4, EREG, ERICH6, EXOC3L4,
EXOSC5, EYS, F5, FAM186B, FAM86C2P, FCF1P2, FKBP1B, FMO5, GABRA6, GABRE, GCSAML, GK-IT1, GMNC, GP1BA, GP6, GP9, GRM3, GTF2E1, H2BC4, H2BC8, H4C8, HMGB1P1, HOXB-AS2, HPSE, IL5RA,
INAFM2, INHBA-AS1, INPP5E, INTS5, ITGA2B, ITGB3, KCNH1, KCNH6, KIAA0513, KLF9, LATS2-AS1, LCN2, LEFTY1, LGALSL, LINC00534, LINC00989, LINC00999, LINC01003, LINC01033, LIPT1, LY6G6F, MARCHF4, MAST1, MDP1, MED12L,
MFAP3L, MIR3687, MLIP, MLYCD, MMRN1, MPIG6B, MPL, MT1H, MTURN, MYH7B, MYOM1, NBPF11, NLRP5, NOX3, NRGN, NT5M, NUCB1-AS1, NXNL1, NXT2, OTC, OXTR, P2RY1, PADI4, PCYT1B, PDE6A,
PEX39, PEX5, PF4, PIGP, PIP5K1C, PIRAT1, PKHD1L1, PLXNB3, PODNL1, PPBP, PPIF, PSPHP1, PTCRA, PTGES3L, PTGS1, RAB27B, RAB3C, RBM8B, RBPMS2, RN7SK, RN7SKP16, RN7SL505P, RNU6-1228P, RNU6-469P, RNU6-814P,
RNU6-942P, RPL31P52, RPS20P14, RPS6KL1, RSPH4A, RUFY1, RYR3, SEC14L2, SELP, SEPTIN5, SERPIND1, SFTPD, SLC37A1, SLC39A3, SLC5A5, SLC8A3, SNORA67, SNORA73, SNTN, SPATA21, SRPRB, ST8SIA6, SUCNR1, TBCAP3, TBPL2,
TCEAL1, TEKT4P2, TMEM40, TNNI3, TOMM20L, TTC4, TTLL6, TUBA8, TUBB1, TXNL4B, UPK1A-AS1, WFDC10B, WWC3-AS1, XIRP2, XKR3, XRCC2, XYLT2, Y RNA, YTHDF3-DT, ZBTB11-AS1, ZFP3, ZG16B, ZNF234, ZNF32, ZNF425,
ZNF543, ZNF563, ZNF582, ZNF852, ZSCAN20
